Gene list: Angioedema
Species: Homo sapiens
Database: Enrichr library Jensen DISEASES
Set type: genes associated with a disease
Resource: http://diseases.jensenlab.org/

Genes (19):
- KLK4 (kallikrein related peptidase 4)
- PRCP (prolylcarboxypeptidase)
- FCER1A (Fc epsilon receptor Ia)
- KNG1 (kininogen 1)
- PLAT (plasminogen activator, tissue type)
- REN (renin)
- C1QBP (complement C1q binding protein)
- PFDN4 (prefoldin subunit 4)
- BDKRB2 (bradykinin receptor B2)
- C1R (complement C1r)
- ACE (angiotensin I converting enzyme)
- F12 (coagulation factor XII)
- C1S (complement C1s)
- SERPING1 (serpin family G member 1)
- CPN1 (carboxypeptidase N subunit 1)
- MME (membrane metalloendopeptidase)
- KLKB1 (kallikrein B1)
- XPNPEP2 (X-prolyl aminopeptidase 2)
- FOXH1 (forkhead box H1)
